Set1C/COMPASS complex (GO:0048188)
Caenorhabditis elegans, WormEnrichr library Coexpression Predicted GO Cellular Component 2018

Set type: genes predicted for the term from their co-expression with genes already linked to it

Genes (61):
- elof-1 (Transcription elongation factor 1 homolog)
- mdf-2 (HORMA domain-containing protein;Mitotic spindle assembly checkpoint protein MAD2A)
- dnj-23 (J domain-containing protein)
- sftb-6 (Splicing factor 3B subunit 6-like protein)
- rbm-22 (Pre-mRNA-splicing factor RBM22)
- cyn-11 (Peptidyl-prolyl cis-trans isomerase 11)
- apc-11 (Anaphase-promoting complex subunit 11)
- cic-1 (Cyclin-C)
- ran-1 (GTP-binding nuclear protein ran-1)
- glb-26 (Globin-like protein 26)
- hel-1 (Spliceosome RNA helicase DDX39B homolog)
- his-72 (Histone H3.3 type 2)
- dscc-1 (Sister chromatid cohesion protein DCC1)
- sas-5 (Spindle assembly abnormal protein 5)
- cyy-1 (Cyclin-Y)
- mis-12 (uncharacterized protein)
- snrp-3 (U1 small nuclear ribonucleoprotein C)
- spcs-2 (Signal peptidase complex subunit 2)
- rpb-5 (DNA-directed RNA polymerases I, II, and III subunit RPABC1)
- lsm-1 (U6 snRNA-associated Sm-like protein LSm1)
- taf-10 (Transcription initiation factor TFIID subunit 10)
- fndc-1 (FUN14 domain-containing protein fndc-1)
- mrg-1 (Mortality factor related protein 1)
- chaf-1 (Chromatin assembly factor 1 subunit A dimerization domain-containing protein)
- cks-1 (Cyclin-dependent kinases regulatory subunit)
- cyb-1 (G2/mitotic-specific cyclin-B1)
- W09G3.8 (Immediate early response 3-interacting protein 1)
- mei-1 (Meiotic spindle formation protein mei-1)
- mvb-12 (Multivesicular body subunit 12A)
- arv-1 (Protein ARV)
- T07F10.3 (RRM domain-containing protein)
- ZK856.11 (putative RNA-binding protein EIF1AD)
- snfc-5 (SWI/SNF Subunit INI1 DNA binding domain-containing protein)
- hsb-1 (Heat shock factor-binding protein 1)
- rpb-6 (putative DNA-directed RNA polymerases I, II, and III subunit RPABC2)
- orc-2 (Origin recognition complex subunit 2)
- dib-1 (Thioredoxin-like protein)
- kbp-2 (Mediator of RNA polymerase II transcription subunit 21)
- mdt-18 (Mediator of RNA polymerase II transcription subunit 18)
- T01C3.2 (Transcription and mRNA export factor ENY2)
- bir-1 (Chromosomal passenger complex protein bir-1)
- gut-2 (U6 snRNA-associated Sm-like protein LSm2)
- ubc-9 (SUMO-conjugating enzyme UBC9)
- sorf-1 (Suppressor of organelle fusion 1)
- rsp-6 (putative splicing factor, arginine/serine-rich 6)
- blos-4 (Biogenesis of lysosome-related organelles complex 1 subunit 4)
- nfyc-1 (Nuclear transcription factor Y subunit nfyc-1)
- htz-1 (Histone H2A.V)
- kin-10 (Casein kinase II subunit beta)
- cdl-1 (Histone RNA hairpin-binding protein)
- rpb-7 (DNA-directed RNA polymerase II subunit RPB7)
- rfc-3 (Replication factor C subunit 3)
- rsp-4 (putative splicing factor, arginine/serine-rich 4)
- lin-37 (uncharacterized protein)
- bud-31 (Protein BUD31 homolog)
- thoc-5 (THO complex subunit 5)
- lsm-3 (U6 snRNA-associated Sm-like protein LSm3)
- grp-1 (GTP exchange factor for ARFs 1)
- rsp-2 (putative splicing factor, arginine/serine-rich 2)
- rpb-10 (DNA-directed RNA polymerases I, II, and III subunit RPABC5)
- snr-1 (Small nuclear ribonucleoprotein Sm D3)
